Organism: Arabidopsis thaliana
Source: Gene Ontology annotations
Aspect: biological process
Evidence codes: IBA biological aspect of ancestor; IEP expression pattern; IMP mutant phenotype

Genes annotated directly (17):
- AIR1 (Auxin-Induced in Root cultures 1): acts upstream of or within, IEP PMID:10080694
- AIR12 (auxin-induced in root cultures-like protein): acts upstream of or within, IEP PMID:10080694
- AIR3 (Subtilisin-like serine endopeptidase family protein): acts upstream of or within, IEP PMID:10080694 | involved in, IBA
- AIR9 (Outer arm dynein light chain 1 protein): acts upstream of or within, IEP PMID:10080694
- AT2G33680 (Tetratricopeptide repeat (TPR)-like superfamily protein): acts upstream of or within, IMP PMID:22258701
- CYP38 (cyclophilin 38): acts upstream of or within, IMP PMID:33721893
- EXO70A1 (exocyst subunit exo70 family protein A1): acts upstream of or within, IMP PMID:16942608
- HAE (Leucine-rich receptor-like protein kinase family protein): acts upstream of or within, IMP PMID:23479623
- HSL2 (HAESA-like 2): acts upstream of or within, IMP PMID:23479623
- IAA14 (indole-3-acetic acid inducible 14): acts upstream of or within, IMP PMID:11862947
- IAA28 (indole-3-acetic acid inducible 28): acts upstream of or within, IMP PMID:11251090 | involved in, IBA
- IDA (Putative membrane lipoprotein): acts upstream of or within, IMP PMID:23479623
- ILR2 (iaa-leucine resistant 2): acts upstream of or within, IMP PMID:12904214
- PUCHI (Integrase-type DNA-binding superfamily protein): acts upstream of or within, IMP PMID:17630277
- RCD1 (WWE protein-protein interaction domain protein family): acts upstream of or within, IMP PMID:19625634
- RPD1 (Ubiquitin carboxyl-terminal hydrolase family protein): acts upstream of or within, IMP PMID:16407439
- SRO1 (uncharacterized protein): acts upstream of or within, IMP PMID:19625634

Further genes annotated to more specific terms (62):
- MKK6 (MAP kinase kinase 6)
- AT2G18480 (Major facilitator superfamily protein)
- PLP5 (PATATIN-like protein 5)
- AMT1;1 (ammonium transporter 1;1)
- NEK5 (Serine/Threonine kinase catalytic domain protein)
- AT1G71090 (Auxin efflux carrier family protein)
- IAA8 (indoleacetic acid-induced protein 8)
- NOXY2 (uncharacterized protein)
- ATMPK13 (Protein kinase superfamily protein)
- ASB1 (anthranilate synthase beta subunit 1)
- XBAT32 (uncharacterized protein)
- CLE17 (CLAVATA3/ESR-RELATED 17)
- AGL79 (AGAMOUS-like 79)
- LACS2 (long-chain acyl-CoA synthetase 2)
- PCN (Transducin family protein / WD-40 repeat family protein)
- TIR1 (F-box/RNI-like superfamily protein)
- RLF
- LBD18 (LOB domain-containing protein 18)
- WOX11 (WUSCHEL related homeobox 11)
- AT2G42490 (Copper amine oxidase family protein)
- CEG (F-box and associated interaction domains-containing protein)
- CYCA2;3 (CYCLIN A2;3)
- LOX1 (lipoxygenase 1)
- AMT1;3 (ammonium transporter 1;3)
- AIL5 (AINTEGUMENTA-like 5)
- ATXR2 (histone-lysine N-methyltransferase ATXR2)
- ASA1 (anthranilate synthase alpha subunit 1)
- GN (sec7 domain-containing protein)
- XIP1 (Leucine-rich repeat transmembrane protein kinase family protein)
- PIP5K2 (phosphatidylinositol-4-phosphate 5-kinase 2)
- EXPA14 (expansin A14)
- PLP1 (Acyl transferase/acyl hydrolase/lysophospholipase superfamily protein)
- CR4 (crinkly4)
- AT2G17500 (Auxin efflux carrier family protein)
- LOX5 (PLAT/LH2 domain-containing lipoxygenase family protein)
- AT4G35910 (Adenine nucleotide alpha hydrolases-like superfamily protein)
- ICK1 (Cyclin-dependent kinase inhibitor family protein)
- LBD13 (LOB domain-containing protein 13)
- NodGS (nodulin/glutamine synthase-like protein)
- HB-2 (homeobox protein 2)
- SRD2 (snRNA activating complex family protein)
- AIL7 (AINTEGUMENTA-like 7)
- PMT5 (polyol/monosaccharide transporter 5)
- BIG (auxin transport protein (BIG))
- AT5G66815 (uncharacterized protein)
- LAX3 (uncharacterized protein)
- NPH4 (Transcriptional factor B3 family protein / auxin-responsive factor AUX/IAA-like protein)
- RPT2a (regulatory particle AAA-ATPase 2A)
- CLE16 (CLAVATA3/ESR-RELATED 16)
- SKP2A (F-box/RNI-like superfamily protein)
- AtHB23 (homeobox protein 23)
- WOX12 (WUSCHEL related homeobox 12)
- ARF19 (auxin response factor 19)
- AIL6 (AINTEGUMENTA-like 6)
- AT5G43590 (Acyl transferase/acyl hydrolase/lysophospholipase superfamily protein)
- LBD16 (lateral organ boundaries-domain 16)
- AUX1 (Transmembrane amino acid transporter family protein)
- TADA (tRNA arginine adenosine deaminase)
- LBD29 (lateral organ boundaries-domain 29)
- LRS1 (Transducin/WD40 repeat-like superfamily protein)
- AT1G72490 (uncharacterized protein)
- EXPA17 (expansin A17)

GO term: lateral root morphogenesis
The process in which the anatomical structures of a lateral root are generated and organized. A lateral root is one formed from pericycle cells located on the xylem radius of the root, as opposed to the initiation of the main root from the embryo proper.
Identifier: GO:0010102
Parent terms: is a post-embryonic root morphogenesis; part of lateral root development
Child terms with annotated genes: lateral root formation (61); lateral root branching (3)
